GO term: fungiform papilla development
Species: Rattus norvegicus
Database: Gene Ontology annotations
Description: The progression of the fungiform papilla over time, from its formation to the mature structure. The fungiform papilla is a mushroom-shaped papilla of the tongue.
Identifier: GO:0061196
Parent terms: is a animal gross anatomical part developmental process; part of tongue development
Child terms with annotated genes: fungiform papilla morphogenesis (6)
Aspect: biological process
Evidence codes: IMP mutant phenotype; ISO sequence orthology

Genes annotated directly (2):
- Wnt10b (Wnt family member 10B): acts upstream of or within, ISO
- Shh (sonic hedgehog signaling molecule): involved in, IMP PMID:15581865

Further genes annotated to more specific terms (5):
- Ctnnb1 (catenin beta 1)
- Hdac1 (histone deacetylase 1)
- Hdac2 (histone deacetylase 2)
- Six1 (SIX homeobox 1)
- Six4 (SIX homeobox 4)
